Tricuspid Valve Stenosis
Homo sapiens, Harmonizome dataset DisGeNET Gene-Disease Associations

A tricuspid valve disease that is characterized by the narrowing of the orifice of the tricuspid valve of the heart. This causes increased resistance to blood flow through the valve. (Human Disease Ontology, DOID_4078)

Link: https://www.disgenet.org/browser/0/1/0/C0040963
Set type: disease
Association: gene-disease associations curated from genetic association studies
Measurement: genetic association by data aggregation from genome-wide association and other genetic association studies

Genes (26):
ADAMTSL2, AMELX, C1QBP, CD8A, CDX2, CHPT1, CHST3, DHDDS, GH1, GPT, GRHL3, GSK3B, HEXD, ING2, OGA, PEX13, RPGRIP1L, SHOX, SLC12A3, SPINT1, ST14, TESC, TP53, TSC1, TYMS,
VDR
